cellular response to nitrosative stress
Macaca mulatta, Gene Ontology annotations

Any process that results in a change in state or activity of a cell (in terms of movement, secretion, enzyme production, gene expression, etc.) as a result of a nitrosative stress stimulus. Nitrosative stress is a state often resulting from exposure to high levels of nitric oxide (NO) or the highly reactive oxidant peroxynitrite, which is produced following interaction of NO with superoxide anions.

Identifier: GO:0071500
Parent terms: is a response to nitrosative stress; is a cellular response to chemical stress
Child terms with annotated genes: intrinsic apoptotic signaling pathway in response to nitrosative stress (1)
Aspect: biological process
Evidence codes: IEA electronic annotation

Genes annotated directly (3):
- ATM (ATM serine/threonine kinase): involved in, IEA
- STOX1 (storkhead box 1): involved in, IEA
- ATG5 (autophagy related 5): involved in, IEA

Further genes annotated to more specific terms (1):
DDIT3
